Organism: Homo sapiens
Source: CellMarker 2.0
Tissue: Foreskin
Condition: normal

Marker genes (1):
- FABP5 (fatty acid binding protein 5): reported as PA-FABP; experiment (PMID 11113456)

Cell type: Epidermal transit amplifying cell, Foreskin
Cell Ontology: CL:0000362
Papers: PA-FABP, a novel marker of human epidermal transit amplifying cells revealed by 2D protein gel electrophoresis and cDNA array hybridisation. FEBS letters 2000 (PMID 11113456)
